# Mastocytosis

Organism: Homo sapiens
Source: Enrichr library Rare Diseases AutoRIF ARCHS4 Predictions
Set type: genes associated with a disease
Resource: https://amp.pharm.mssm.edu/geneshot/

Genes (200):
PLEKHM2, EFHD2, TNFRSF14, CD274, GAK, PLEKHO2, HLA-E, SIGLEC1, IL10RA, PARP12, CYBB, LILRB1, NCKAP1L, RPS6KA1, PLEKHO1, LILRB4, ARHGAP4, ISY1-RAB43, OGFR, DOCK2, LCP2, LAPTM5, THEMIS2, CCRL2, TLN1,
WDR81, RNF19B, AMPD3, GPR84, CSK, AOAH, ZNF710, SLC43A2, TCIRG1, SLC15A3, FCER1G, ANXA11, TRIM25, PIM3, RIPK1, GRAMD1A, GMIP, HCK, CYTH1, LITAF, WIPF1, PRKCD, NOD2, VAV1, TNFAIP2,
TYMP, NPL, STX11, RAB7B, ZC3H12A, SIGLEC9, GRK2, BCL3, OSCAR, RASSF5, NFKBIE, PSAP, SQOR, WAS, PARP10, ADGRE2, CYBA, ITGAX, IGF2R, MAP2K3, SPI1, MYO9B, MMP19, CD4, ARAP1,
MAPKAPK2, PTPN1, TPP1, ACSL1, CSF1R, EHBP1L1, MOB3C, EHD1, CTSZ, TOM1, ADA2, LCP1, CYTH4, KHNYN, CTSH, APOBR, C5AR1, TBXAS1, MSN, SLAMF7, FOSL2, TNFRSF1B, PFKFB3, TMBIM1, FMNL1,
IRF5, ARRB2, MAN2B1, PIK3R5, PLEK, SPHK1, FURIN, ICAM1, CEBPB, NCF2, EMILIN2, FERMT3, WDR1, PTPN6, DHX58, GRN, IL1RN, TYROBP, ARHGAP27, ELL, C3AR1, NFKB2, GNAI2, CCR5, TGFB1,
TRAF1, TEP1, RIN3, SBNO2, RHOG, MGAT1, CTSS, PLAUR, TBC1D2B, IFNGR2, ARHGEF2, CD68, IL4R, MPEG1, GPSM3, TLR8, LILRB2, HELZ2, RELB, MYO1G, VASP, STAT5A, TNIP1, HLA-B, NINJ1,
LAMP1, LILRB3, IFI30, TAP1, CHST11, ARHGAP30, STAT6, N4BP1, ADCY7, KLF13, CTSB, ELF4, SOCS3, CREG1, PPP1R18, RAPGEF1, SIRPA, SECTM1, NFKB1, CCR1, PIK3AP1, CHMP4B, MSC, ADORA2A, TLR2,
C1QC, HLA-A, TICAM1, ARHGAP31, NRROS, SH3BP1, STXBP2, CD163, PPM1M, TMEM127, STK40, NUCB1, GBP2, HCLS1, PILRA, FCGRT, RAB35, AP5B1, CD53, CAPZB, LYN, UNC93B1, LGALS9, HLA-DRB1, PLCB2
